Organism: Homo sapiens
Source: Probes & Drugs

Targets (4):
- ALDH1A1 (aldehyde dehydrogenase 1 family member A1): biochemical pActivity 4.4
- L3MBTL1 (L3MBTL histone methyl-lysine binding protein 1): biochemical pActivity 5.4
- MAPT (microtubule associated protein tau): biochemical pActivity 4.7
- POLB (DNA polymerase beta): biochemical pActivity 5.05

Compound: PD231468
